GO term: inosine catabolic process
Species: Mus musculus
Database: Gene Ontology annotations
Description: The chemical reactions and pathways resulting in the breakdown of inosine, hypoxanthine riboside, a nucleoside found free but not in combination in nucleic acids except in the anticodons of some tRNAs.
Identifier: GO:0006148
Synonyms: inosine breakdown; inosine catabolism; inosine degradation
Parent terms: is a inosine metabolic process; is a purine ribonucleoside catabolic process
Aspect: biological process
Evidence codes: IBA biological aspect of ancestor; IDA direct assay; IEA electronic annotation; IMP mutant phenotype; ISO sequence orthology

Genes annotated directly (6):
- Uox (urate oxidase): involved in, IDA PMID:16462750
- Pnp (purine-nucleoside phosphorylase): acts upstream of or within, IMP (occurs in urine) PMID:10859343; IMP (occurs in blood) PMID:16964310; ISO | involved in, IMP PMID:11783524; IDA PMID:8064675; IBA; ISO
- Xdh (xanthine dehydrogenase): involved in, IMP PMID:12502743; IDA PMID:1590774; IDA PMID:29895374; IMP PMID:30936145; 3 more
- Pnp2 (purine-nucleoside phosphorylase 2): involved in, ISO
- Urah (urate (5-hydroxyiso-) hydrolase): involved in, IDA PMID:16462750
- Urad (ureidoimidazoline (2-oxo-4-hydroxy-4-carboxy-5) decarboxylase): involved in, IDA PMID:16462750
